Organism: Homo sapiens
Source: Enrichr library ARCHS4 Kinases Coexp
Set type: genes whose expression correlates most with the named gene across public RNA-seq samples
Resource: http://amp.pharm.mssm.edu/archs4

Genes (299):
AKAP13, SLC12A6, SLFN5, JAML, ATP2A3, RNF166, TRANK1, SSH2, NCF2, STK38, DENND1C, SNRK, PSTPIP1, ICAM3, RIN3, TMC6, MYO9B, TMEM154, CD93, IRF1, TPT1, PARP8, XPO6, ITGB2, PACS1,
CASP4, CYLD, ARHGEF18, JAK3, IL4R, THEMIS2, TRIP12, RASSF3, JAK2, FGD3, PBXIP1, LRCH4, ELF1, PPM1M, RASGRP2, CDC42SE1, RP11-1094M14.8, RASA3, SBNO2, CTB-133G6.1, TEP1, SIK3, FAM53B, ARHGAP9, ATP11B,
TLR8, MAPKAPK2, ITGAL, LCP1, CD3E, RNF169, ATM, ARHGAP25, SNX20, IGF2R, EVI2B, GIT2, ITSN2, TLR4, IKZF1, RASA2, ARRDC2, HLA-E, USP15, ITK, IL7R, SP100, MSN, RASSF2, DTX3L,
RP11-488L18.4, CYTIP, RPS6KA1, HLA-A, PLCB2, FAM78A, UTRN, CYBB, INPP5D, HLA-B, NOTCH2, SORL1, FAM107B, WWP2, STK17B, MAP3K1, IL6R, STAT5B, BTN3A1, PIK3CD, WAS, PARVG, ARHGAP4, PTPRC, RXRA,
ANXA11, PECAM1, RBL2, CCDC69, SMAP2, CYTH1, DDX17, TAP2, LCP2, TRAF3IP3, GIMAP6, IL10RA, GIMAP5, KDM7A, ARHGEF1, NLRC5, TBC1D2B, RIPOR2, PCNX1, KHNYN, STK4, N4BP1, OGFRL1, ARHGAP27, NLRP1,
NCKAP1L, ARAP1, DEF6, TXNIP, ADCY7, ARAP2, ARHGAP30, MPEG1, STAT6, MYO1F, RP11-686D22.10, MLLT6, ATP8B2, DNAH1, WIPF1, CSF2RB, BTN3A3, CYTH4, AC013264.1, TMEM127, ISY1-RAB43, IL16, FGL2, MYO1G, EVI2A,
MYH9, LRP10, GIMAP4, LITAF, PPP1R18, ESYT2, SNX18, EFCAB14, PARP14, TMEM71, PICALM, HCLS1, EHBP1L1, MBNL1, LNPEP, STARD5, ZZEF1, SMCHD1, NIBAN1, KDM2A, ZAP70, MAP3K3, DPEP2, LGR6, CCDC88C,
VASP, BTG1, PIK3R5, LAPTM5, CHST15, NCOA4, RAPGEF1, SEMA4D, SETX, ALOX5, TBC1D10C, KLF2, MARF1, STK10, RNF149, PLEKHA2, HECA, DDX60L, SYK, GBP2, ERBIN, GRK6, TMC8, CTDSP1, ARHGEF3,
DOCK8, TGFB1, APBB1IP, IL17RA, NLRC3, IFI16, TGOLN2, GVINP1, E2F3P1, RASAL3, NBEAL2, CD37, LYST, ETS1, PLXNC1, DOCK2, SAMHD1, RESF1, FLI1, CASP1, RNPEPL1, CD247, SUN2, DOCK10, TRIM38,
SYNE3, TLR6, CAST, ZBTB7B, SIRPB1, CARD11, MCTP2, IL13RA1, DPYD, EFHD2, CSK, ERAP1, CTDSP2, ARHGAP45, TAGAP, RCSD1, ANKRD13A, FMNL1, CD53, DIAPH1, AOAH, TGFBR2, TLR1, ITM2B, PRKCH,
PREX1, PLCL2, LRRFIP1, PTPRJ, ADGRE1, JADE2, FGR, MCL1, NLRC4, C11orf21, SMCR8, AHNAK, PARP12, CLEC7A, LRRK2, KIAA0040, CTD-2207O23.3, GNAI2, VSIR, ZNF831, VPS13C, CASP8, GRK2, ADGRE5, GIMAP8,
FYB1, AKNA, RNF213, HIVEP2, TLN1, LYN, GNA13, CTSS, IKZF3, CARD8, DOCK11, EML3, ANKRD44, GPSM3, TRAPPC10, GMIP, MNDA, TNFRSF14, EMB, SIPA1, KLF13, APOL6, ITGA4, RASSF5

Set: JAK1 human kinase ARCHS4 coexpression
